# cellular detoxification of copper ion

Organism: Gallus gallus
Source: Gene Ontology annotations
Aspect: biological process
Evidence codes: IEA electronic annotation

Any process that reduces or removes the toxicity of copper ions in a cell. These include transport of copper cations away from sensitive areas and to compartments or complexes whose purpose is sequestration.

Genes annotated directly (1):
- ATP7B (ATPase copper transporting beta): involved in, IEA

Identifier: GO:1990880
Parent terms: is a detoxification of copper ion; is a cellular detoxification of metal ion; part of cellular response to copper ion
